Organism: Homo sapiens
Source: miEAA, NPInter mature

microRNAs (15):
- hsa-miR-106a-3p
- hsa-miR-106b-3p
- hsa-miR-142-3p
- hsa-miR-20b-3p
- hsa-miR-3129-5p
- hsa-miR-34a-3p
- hsa-miR-34c-5p
- hsa-miR-409-5p
- hsa-miR-449a
- hsa-miR-449b-3p
- hsa-miR-4644
- hsa-miR-519d-3p
- hsa-miR-526b-3p
- hsa-miR-5590-3p
- hsa-miR-93-3p

microRNA set: PCNXL4
